Organism: Rattus norvegicus
Source: miEAA, miRTarBase mature

microRNAs (1):
rno-miR-29a-3p

microRNA set: VEGFA
